Organism: Sus scrofa
Source: Gene Ontology annotations
Aspect: biological process
Evidence codes: IEA electronic annotation

Genes annotated directly (2):
- ATOH8 (atonal bHLH transcription factor 8): involved in, IEA
- NODAL (nodal growth differentiation factor): involved in, IEA

Further genes annotated to more specific terms (51):
- ITGA8 (integrin subunit alpha 8)
- COL4A2 (collagen type IV alpha 2 chain)
- ITGB2 (integrin subunit beta 2)
- MMP9 (matrix metallopeptidase 9)
- ITGB5 (integrin subunit beta 5)
- CTR9 (CTR9 homolog, Paf1/RNA polymerase II complex component)
- SNAI1 (snail family transcriptional repressor 1)
- ITGAV (integrin subunit alpha V)
- MESP2 (mesoderm posterior bHLH transcription factor 2)
- MIXL1 (Mix paired-like homeobox)
- ITGA3 (integrin subunit alpha 3)
- DUSP1 (dual specificity phosphatase 1)
- AHDC1 (AT-hook DNA binding motif containing 1)
- TBX19 (T-box transcription factor 19)
- LAMB1 (laminin subunit beta 1)
- EOMES (eomesodermin)
- MMP8 (matrix metallopeptidase 8)
- MMP15 (matrix metallopeptidase 15)
- COL6A1 (collagen type VI alpha 1 chain)
- SOX7 (SRY-box transcription factor 7)
- VTN (vitronectin)
- MSGN1 (mesogenin 1)
- ITGB3 (integrin subunit beta 3)
- DUSP4 (dual specificity phosphatase 4)
- MESP1 (mesoderm posterior bHLH transcription factor 1)
- MMP2 (matrix metallopeptidase 2)
- FN1 (fibronectin 1)
- TAF10 (TATA-box binding protein associated factor 10)
- LAMB3 (laminin subunit beta 3)
- ITGB1 (integrin subunit beta 1)
- LEO1 (LEO1 homolog, Paf1/RNA polymerase II complex component)
- HOXA11 (homeobox A11)
- KDM6B (lysine demethylase 6B)
- COL11A1 (collagen type XI alpha 1 chain)
- SOX17 (SRY-box transcription factor 17)
- BRD3 (bromodomain containing 3)
- LAMA3 (laminin subunit alpha 3)
- TGFB2 (transforming growth factor beta 2)
- COL12A1 (collagen type XII alpha 1 chain)
- MMP14 (matrix metallopeptidase 14)
- HMGA2 (high mobility group AT-hook 2)
- DUSP2 (dual specificity phosphatase 2)
- FOXC1 (forkhead box C1)
- ITGA7 (integrin subunit alpha 7)
- DUSP5 (dual specificity phosphatase 5)
- ITGA2 (integrin subunit alpha 2)
- SETD2 (SET domain containing 2, histone lysine methyltransferase)
- CRB2 (crumbs cell polarity complex component 2)
- SIX2 (SIX homeobox 2)
- INHBA (inhibin subunit beta A)
- ITGA5 (integrin subunit alpha 5)

GO term: formation of primary germ layer
The formation of the ectoderm, mesoderm and endoderm during gastrulation.
Identifier: GO:0001704
Parent terms: is a anatomical structure formation involved in morphogenesis; part of gastrulation
Child terms with annotated genes: endoderm formation (34); mesoderm formation (20); cell fate commitment involved in formation of primary germ layer (6)
